# interleukin-5-mediated signaling pathway

Organism: Canis lupus familiaris
Source: Gene Ontology annotations
Aspect: biological process
Evidence codes: IBA biological aspect of ancestor; IEA electronic annotation

The series of molecular signals initiated by interleukin-5 binding to its receptor on the surface of a cell, and ending with the regulation of a downstream cellular process, e.g. transcription.

Genes annotated directly (5):
- CSF2RB (colony stimulating factor 2 receptor subunit beta): involved in, IBA; IEA
- IL5 (interleukin 5): involved in, IBA; IEA
- IL5RA (interleukin 5 receptor subunit alpha): involved in, IEA
- JAK2 (Janus kinase 2): involved in, IEA
- STAT5A (signal transducer and activator of transcription 5A): involved in, IEA

Identifier: GO:0038043
Synonyms: IL-5-mediated signaling pathway; interleukin-5-mediated signalling pathway
Parent terms: is a cytokine-mediated signaling pathway
